Organism: Mus musculus
Source: TFLink, small- and large-scale evidence (part 1 of 2)

Targets (5910):
1110004F10Rik, 1700001O22Rik, 1700056E22Rik, 1810024B03Rik, 1810049J17Rik, 1810062G17Rik, 2010315B03Rik, 2200002D01Rik, 2310057M21Rik, 2410002F23Rik, 2510039O18Rik, 2700049A03Rik, 2810021J22Rik, 3110001I22Rik, 4921508M14Rik, 4930447C04Rik, 4930523C07Rik, 4930550C14Rik, 4930558K02Rik, 4933415A04Rik, 4933427D14Rik, 6430550D23Rik, 6820408C15Rik, 9130008F23Rik, 9130230L23Rik,
9430015G10Rik, 9430097D07Rik, 9530068E07Rik, A030005K14Rik, A130057D12Rik, A830005F24Rik, A930004D18Rik, A930033H14Rik, AA474408, Aaas, Aacs, Aak1, Aamdc, Aar2, Aars2, Aarsd1, Aasdh, Aasdhppt, Aatf, Aatk, Abca1, Abca14, Abca17, Abca3, Abca8b,
Abcb10, Abcb1b, Abcb6, Abcc4, Abcc5, Abcd2, Abcd3, Abcd4, Abce1, Abcf1, Abcf3, Abhd10, Abhd11, Abhd13, Abhd16a, Abhd17b, Abhd18, Abhd4, Abhd8, Abi2, Abi3bp, Abitram, Abl1, Abl2, Ablim1,
Abr, Abt1, Abtb2, Acaca, Acacb, Acad11, Acad8, Acad9, Acadsb, Acadvl, Acat2, Acbd4, Acbd5, Acbd6, Accs, Acer3, Acin1, Ackr3, Aco2, Acot11, Acot13, Acot2, Acot9, Acox1, Acox3,
Acp2, Acp6, Acsf2, Acsf3, Acss3, Actb, Actl6a, Actn1, Actn2, Actn4, Actr2, Actr3, Actr5, Actr6, Actr8, Acyp2, Adam10, Adam17, Adam19, Adamts1, Adamts12, Adamts17, Adamts6, Adamts7, Adamts9,
Adamtsl1, Adamtsl2, Adamtsl5, Adap1, Adar, Adat1, Adck2, Adck5, Adcy10, Adcy7, Adcy9, Add3, Adgra2, Adgra3, Adgrb1, Adgrb3, Adgrg6, Adgrl1, Adgrl2, Adgrl3, Adhfe1, Adi1, Adipor1, Adm, Adnp,
Adpgk, Adprhl1, Adprm, Adprs, Adra1a, Adra2b, Adrb2, Adrm1, Adsl, Adss2, Aebp2, Aff1, Afg1l, Afg2a, Afmid, Aftph, Agap2, Agbl3, Agbl5, Agfg1, Aggf1, Agk, Ago1, Ago2, Agpat4,
Agtpbp1, Agxt, Ahcyl1, Ahcyl2, Ahdc1, Ahnak, AI987944, Aida, Aifm1, Aimp1, Aip, Ajuba, Ak1, Ak5, Ak6, Ak9, Akap1, Akap13, Akap8l, Akap9, Akirin2, Akr1b1, Akr1cl, Akt1, Akt1s1,
Akt3, Alcam, Aldh16a1, Aldh18a1, Aldh1l1, Aldh4a1, Aldh7a1, Aldoa, Alg1, Alg12, Alg14, Alg2, Alg3, Alg5, Alg9, Alkbh2, Alkbh3, Alkbh5, Alkbh7, Als2, Alyref, Alyref2, Amacr, Ambra1, Amd1,
Amdhd1, Amdhd2, Amfr, Amn1, Amotl2, Ampd2, Ampd3, Amz1, Amz2, Anapc10, Anapc2, Anapc4, Anapc5, Anapc7, Ang, Angel1, Angpt1, Angptl4, Ank2, Ank3, Ankef1, Ankfy1, Ankhd1, Ankib1, Ankle1,
Ankle2, Ankra2, Ankrd13a, Ankrd13c, Ankrd13d, Ankrd17, Ankrd24, Ankrd37, Ankrd40, Ankrd46, Anks1, Anks1b, Anks3, Anln, Ano6, Ano8, Antkmt, Antxr1, Antxr2, Anxa1, Anxa2, Anxa5, Aox1, Aox3, Ap1ar,
Ap1g1, Ap1m1, Ap2a1, Ap2m1, Ap2s1, Ap3b1, Ap3b2, Ap3m2, Ap3s2, Ap4b1, Ap4e1, Ap4m1, Ap4s1, Ap5s1, Ap5z1, Apaf1, Apba1, Apbb1, Apbb2, Apbb3, Apc, Aph1b, Api5, Apip, Apmap,
Apobec3, Apod, Apol7a, Apool, App, Appl2, Aptx, Aqp9, Aqr, Arb2a, Arcn1, Arel1, Arf4, Arf6, Arfgap1, Arfip2, Arfrp1, Arhgap1, Arhgap11a, Arhgap12, Arhgap17, Arhgap18, Arhgap19, Arhgap21, Arhgap22,
Arhgap23, Arhgap24, Arhgap28, Arhgap29, Arhgap31, Arhgap35, Arhgap42, Arhgdib, Arhgef1, Arhgef11, Arhgef12, Arhgef15, Arhgef17, Arhgef18, Arhgef19, Arhgef2, Arhgef6, Arid1a, Arid1b, Arid3a, Arid4a, Arid5a, Arih1, Arih2, Ark2c,
Ark2n, Arl1, Arl13b, Arl14ep, Arl2, Arl4a, Arl4d, Arl5b, Arl6ip1, Arl6ip4, Arl6ip5, Arl6ip6, Arl8b, Armc1, Armc9, Armcx5, Armh1, Armh3, Arnt, Arpc1a, Arpc3, Arpc4, Arpc5, Arpc5l, Arpp21,
Arrb1, Arrb2, Arrdc3, Arrdc4, Arsg, Arsk, Arvcf, Asah1, Asb1, Asb13, Asb15, Asb3, Asb6, Asb7, Ascc3, Ascl5, Asf1a, Ash2l, Asl, Asns, Asph, Asphd1, Aspm, Asrgl1, Ass1,
Asxl1, Asxl2, Asxl3, Atad2, Atad2b, Atad3a, Atad5, Atcay, Atf2, Atf3, Atf5, Atf6, Atf6b, Atf7ip, Atg10, Atg101, Atg13, Atg14, Atg16l1, Atg4c, Atg5, Atg7, Atl2, Atl3, Atm,
Atn1, Atosa, Atosb, Atp10a, Atp10d, Atp13a1, Atp1a1, Atp1b3, Atp2a2, Atp4a, Atp5f1d, Atp5mc1, Atp5mc2, Atp5mc3, Atp5mf, Atp5mj, Atp5pd, Atp5pf, Atp6v0a1, Atp6v0d1, Atp6v1a, Atp6v1f, Atp6v1g2, Atp6v1h, Atp8b2,
Atp9b, Atpaf1, Atpaf2, Atpsckmt, Atraid, Atrip, Atrnl1, Atxn1, Atxn10, Atxn1l, Atxn2, Atxn2l, Atxn3, Atxn7, Atxn7l1, Atxn7l2, Atxn7l3b, AU040320, Aup1, Aurka, Aurkaip1, Aurkb, Auts2, Avpr1a, AW146154,
Axin2, Azi2, Azin1, Azin2, B230217C12Rik, B2m, B3galnt2, B3galt1, B3galt4, B3gat3, B4galt1, B4galt3, B4galt6, B4galt7, B4gat1, B9d1, B9d2, Babam2, Bacc1, Bace2, Bach2, Bag1, Bag3, Bag5, Bag6,
Bahcc1, Baiap2, Bambi, Banf1, Banp, Bard1, Baz1a, Baz1b, Baz2b, Bbc3, Bbip1, Bbs1, Bbs4, Bbx, BC029722, BC051142, BC106179, Bcar3, Bccip, Bche, Bcl10, Bcl11a, Bcl11b, Bcl2, Bcl2l1,
Bcl2l11, Bcl2l12, Bcl2l13, Bcl6, Bcl7a, Bcl7c, Bcl9, Bcl9l, Bclaf1, Bclaf3, Bcor, Bcorl1, Bdh2, Bdnf, Bdp1, Becn1, Bend3, Bend4, Bend5, Best1, Bet1, Bet1l, Bfar, Bhlhe41, Bicc1,
Bicdl1, Bid, Bin1, Bin3, Birc3, Birc5, Birc6, Bivm, Blcap, Blm, Blmh, Blnk, Bloc1s1, Bloc1s5, Bloc1s6, Blvra, Bmal1, Bmal2, Bmf, Bmi1, Bmp6, Bmpr1b, Bmpr2, Bms1, Bnc2,
Bnip2, Bnip3, Bnip3l, Bod1l, Bola2, Boll, Borcs8, Bpifb4, Bpnt1, Braf, Brca1, Brca2, Brd10, Brd2, Brd8, Brd9, Brf2, Brix1, Brme1, Brms1, Brox, Brwd3, Bscl2, Bsdc1, Bst2,
Btaf1, Btbd10, Btbd19, Btbd2, Btbd8, Btc, Btd, Btf3, Btg1, Btg2, Btrc, Bub3, Bud13, Bysl, Bzw1, C1d, C1qbp, C1qtnf2, C1rl, C2, C2cd2, C2cd2l, C2cd3, C2cd5, Ca13,
Ca14, Ca5a, Ca7, Caap1, Cab39l, Cabyr, Cachd1, Cacna1c, Cacnb2, Cacnb3, Cacng2, Cacng3, Cactin, Cacul1, Cacybp, Cad, Cage1, Cald1, Calhm5, Calm1, Calm2, Calm3, Calml4, Calr3, Camk1d,
Camk2b, Camk2d, Camkk2, Camkmt, Caml, Cand2, Cap1, Capn15, Capn2, Capn3, Caprin1, Capza1, Card19, Carf, Carm1, Carmil1, Cars1, Cartpt, Casd1, Caskin2, Casp12, Casp2, Casp8ap2, Castor2, Casz1,
Cat, Catsperg1, Cav1, Cavin1, Cavin3, Cavin4, Cbarp, Cbl, Cbll1, Cbln2, Cbx1, Cbx5, Cby1, Cc2d1a, Cc2d1b, Cc2d2a, Ccar1, Ccar2, Ccbe1, Ccdc102a, Ccdc107, Ccdc116, Ccdc117, Ccdc12, Ccdc124,
Ccdc126, Ccdc127, Ccdc137, Ccdc146, Ccdc15, Ccdc150, Ccdc157, Ccdc159, Ccdc162, Ccdc17, Ccdc171, Ccdc174, Ccdc18, Ccdc191, Ccdc28a, Ccdc30, Ccdc38, Ccdc40, Ccdc47, Ccdc50, Ccdc57, Ccdc59, Ccdc6, Ccdc63, Ccdc71,
Ccdc73, Ccdc77, Ccdc80, Ccdc85a, Ccdc86, Ccdc87, Ccdc88a, Ccdc88c, Ccdc9, Ccdc92b, Cchcr1, Ccin, Ccl2, Ccl5, Ccn2, Ccn3, Ccn4, Ccna2, Ccnb1, Ccnc, Ccnd1, Ccnd2, Ccndbp1, Ccng1, Ccng2,
Ccnh, Ccni, Ccnk, Ccnl1, Ccnt2, Ccny, Ccnyl1, Ccpg1, Ccs, Ccser2, Cct4, Cct5, Cct6b, Cct7, Cct8, Ccz1, Cd151, Cd164, Cd24a, Cd276, Cd44, Cd47, Cd55, Cd59a, Cd80,
Cd81, Cd82, Cd9, Cdan1, Cdc123, Cdc14a, Cdc14b, Cdc16, Cdc20, Cdc25a, Cdc26, Cdc27, Cdc37, Cdc37l1, Cdc40, Cdc42, Cdc42ep4, Cdc50a, Cdc5l, Cdc6, Cdc73, Cdca2, Cdca5, Cdca7, Cdh13,
Cdh23, Cdh24, Cdin1, Cdipt, Cdiptos, Cdk1, Cdk10, Cdk12, Cdk13, Cdk15, Cdk16, Cdk19, Cdk2, Cdk20, Cdk5, Cdk5rap1, Cdk5rap2, Cdk5rap3, Cdk6, Cdk7, Cdk8, Cdk9, Cdkal1, Cdkl3, Cdkn1a,
Cdkn2a, Cdkn2b, Cdkn2c, Cdkn2d, Cdnf, Cdt1, Cdv3, Cdyl, Cebpa, Cebpb, Cebpd, Cebpz, Cebpzos, Celf2, Celsr3, Cemip, Cenatac, Cenpb, Cenpc1, Cenpk, Cenpl, Cenpn, Cenpp, Cenps, Cenpt,
Cenpu, Cenpw, Cep104, Cep120, Cep135, Cep162, Cep164, Cep170, Cep290, Cep350, Cep44, Cep55, Cep57, Cep57l1, Cep72, Cep76, Cep83, Cep85, Cep89, Cep95, Cep97, Cept1, Cercam, Cers2, Cers4,
Cfap157, Cfap20, Cfap206, Cfap210, Cfap221, Cfap251, Cfap298, Cfap300, Cfap46, Cfap52, Cfap54, Cfap57, Cfap58, Cfap61, Cfap97, Cfh, Cflar, Cgrrf1, Chadl, Champ1, Chchd1, Chchd2, Chchd4, Chchd5, Chchd6,
Chchd7, Chd1, Chd2, Chd3, Chd4, Chd9, Chek1, Chfr, Chic2, Chkb, Chmp1b2, Chmp2a, Chmp2b, Chmp3, Chmp5, Chmp7, Chordc1, Chp1, Chrdl2, Chrm3, Chrnb4, Chst15, Chst2, Chsy1, Chtf8,
Chtop, Ciao3, Ciapin1, Cic, Cilk1, Cilp, Cinp, Cipc, Cirbp, Cited2, Ckap2l, Ckap5, Ckb, Cks1b, Cks2, Clasp1, Clcn2, Clcn3, Clcn6, Clcn7, Cldn1, Cldn12, Cldnd1, Clec16a, Clec2d,
Clic1, Clk2, Cln8, Clns1a, Clp1, Clpb, Clptm1l, Clpx, Clrn1, Clspn, Cltc, Clu, Cmbl, Cmc2, Cmss1, Cmtm6, Cmtr2, Cmya5, Cnbp, Cnep1r1, Cnih1, Cnih3, Cnih4, Cnnm2, Cnnm3,
Cnot10, Cnot6, Cnot8, Cnppd1, Cnpy3, Cnpy4, Cnr2, Cnst, Cntnap1, Cntnap2, Cntrl, Coa5, Coa7, Coa8, Coasy, Cobll1, Cog1, Cog2, Cog4, Cog5, Cog6, Cog7, Coil, Col12a1, Col1a1,
Col1a2, Col23a1, Col24a1, Col27a1, Col3a1, Col4a2, Col4a5, Col5a1, Col5a3, Col6a2, Colgalt1, Colgalt2, Commd1, Commd1b, Commd2, Commd3, Commd5, Commd6, Commd7, Commd9, Comtd1, Cop1, Copa, Copb1, Copb2,
Cope, Copg1, Copg2, Cops2, Cops4, Cops5, Cops6, Cops7b, Cops9, Coq2, Coq3, Coq4, Coq5, Coq8b, Coro1c, Coro2a, Coro7, Cotl1, Cox10, Cox11, Cox17, Cox18, Cox19, Cox20, Cox5b,
Cox5b-ps, Cox7a1, Cox7a2, Cox7c, Cox8a, Coxfa4, Coxfa4l3, Cp, Cpd, Cpe, Cpeb1, Cpeb2, Cpeb4, Cped1, Cpne1, Cpne3, Cpne5, Cpne8, Cpped1, Cpq, Cpsf1, Cpsf2, Cpsf3, Cpsf4, Cpt1c,
Cpt2, Cracr2b, Crbn, Crcp, Creb1, Creb3, Creb3l2, Creb5, Crebzf, Creg1, Creld1, Creld2, Crem, Crlf3, Crls1, Crnkl1, Crocc, Crot, Crtc2, Cryba2, Cryz, Csde1, Csf1, Csgalnact1, Csk,
Csnk1g2, Csnk1g3, Csnk2b, Cspg4, Cspp1, Csrnp2, Csrp2, Cst3, Cstb, Cstdc2, Cstf2t, Ctbp1, Ctbs, Ctc1, Ctdnep1, Ctdsp1, Ctdsp2, Ctdspl, Ctdspl2, Ctnna3, Ctnnal1, Ctnnb1, Ctnnbl1, Ctnnd1, Ctps1,
Ctr9, Ctsl, Ctso, Cttnbp2nl, Ctu1, Ctxn2, Cuedc1, Cul3, Cul4a, Cul7, Cutc, Cux1, Cwc22, Cwc25, Cwc27, Cwf19l2, Cx3cl1, Cxadr, Cxcl1, Cxcl5, Cxcr4, Cxxc1, Cxxc4, Cxxc5, Cyb561a3,
Cyb561d1, Cyb5b, Cyb5d2, Cyb5r1, Cyb5r4, Cyc1, Cycs, Cyfip1, Cyp1b1, Cyp2j13, Cyp2j6, Cyp39a1, Cyp4f13, Cyp4v3, Cyren, Cys1, Cyth3, Cytip, D130043K22Rik, D2hgdh, D5Ertd579e, Daam1, Daam2, Dab2, Dab2ip,
Dach1, Dact3, Dad1, Dag1, Dap, Dap3, Dapk3, Dapp1, Dars2, Dazap1, Dbf4, Dbi, Dbil5, Dbn1, Dbp, Dcaf1, Dcaf10, Dcaf11, Dcaf12, Dcaf13, Dcaf17, Dcaf6, Dcakd, Dcbld2, Dchs1,
Dclk1, Dclre1a, Dclre1b, Dclre1c, Dcn, Dcp1a, Dcp2, Dctn1, Dctn2, Dctn5, Dctn6, Dctpp1, Dcun1d1, Dcun1d2, Dcun1d3, Ddah1, Ddb1, Ddc, Ddias, Ddit4, Ddit4l, Ddn, Ddost, Ddr1, Ddrgk1,
Ddt, Ddx1, Ddx10, Ddx17, Ddx18, Ddx19a, Ddx20, Ddx21, Ddx23, Ddx24, Ddx25, Ddx39a, Ddx3x, Ddx42, Ddx46, Ddx47, Ddx49, Ddx51, Ddx54, Ddx55, Ddx56, Ddx59, Ddx6, Decr2, Dedd,
Def6, Def8, Dennd10, Dennd1b, Dennd2b, Dennd4b, Dennd4c, Dennd6b, Denr, Depdc1a, Depdc1b, Dera, Derl1, Derl2, Derpc, Desi1, Det1, Dexi, Dffb, Dgat1, Dgat2, Dgkb, Dgkd, Dguok, Dhcr7,
Dhodh, Dhrs11, Dhrs13, Dhrs3, Dhrs7, Dhrs7b, Dhrs9, Dhtkd1, Dhx16, Dhx29, Dhx30, Dhx33, Dhx35, Dhx36, Dhx38, Dhx40, Dhx8, Dhx9, Diaph1, Diaph3, Dicer1, Dimt1, Dip2a, Dip2b, Dipk1b,
Dipk2a, Diras2, Disp1, Disp2, Disp3, Dixdc1, Dlat, Dlc1, Dld, Dlg1, Dlg4, Dlgap4, Dlx2, Dlx5, Dmac1, Dmap1, Dmgdh, Dmxl1, Dna2, Dnaaf1, Dnaaf10, Dnaaf3, Dnaaf5, Dnah17, Dnah7b,
Dnai1, Dnai4, Dnai7, Dnaja1, Dnaja3, Dnaja4, Dnajb11, Dnajb12, Dnajb2, Dnajb4, Dnajb6, Dnajb9, Dnajc1, Dnajc12, Dnajc13, Dnajc15, Dnajc16, Dnajc19, Dnajc2, Dnajc22, Dnajc24, Dnajc3, Dnajc5, Dnajc5b, Dnajc6,
Dnajc7, Dnali1, Dner, Dnhd1, Dnmt3a, Dnttip2, Dock1, Dock4, Dock9, Dohh, Dok1, Dolpp1, Dpagt1, Dpcd, Dpep1, Dpf2, Dph1, Dph6, Dph7, Dpm1, Dpm2, Dpp4, Dpp7, Dpp8, Dpp9,
Dpy19l4, Dpy30, Dpysl3, Dr1, Dram1, Dram2, Drap1, Drc12, Drc2, Drc3, Drc4, Drc8, Drg2, Drosha, Drp2, Dsel, Dsn1, Dst, Dtd1, Dtl, Dtnb, Dtwd1, Dtx3, Dtx3l, Dtx4,
Dtymk, Dus1l, Dus2, Dus4l, Dusp1, Dusp10, Dusp11, Dusp12, Dusp13, Dusp14, Dusp16, Dusp23, Dusp28, Dux, Dym, Dync1li2, Dync2h1, Dync2li1, Dynll1, Dynlrb1, Dynlt1, Dynlt2b, Dynlt4, Dyrk1b, Dyrk2,
Dyrk3, Dysf, Dzank1, Dzip1, E030030I06Rik, E2f3, E2f8, Eaf1, Eaf2, Eapp, Ebf1, Ebna1bp2, Ebpl, Ecd, Ece1, Ece2, Echdc1, Eci1, Eci2, Ecpas, Ect2, Edar, Edc4, Edem1, Edem2,
Edn1, Edrf1, Eed, Eef1a1, Eef1akmt1, Eef1akmt2, Eef1akmt4, Eef1b2, Eef1g, Eef2, Eef2k, Eef2kmt, Eefsec, Efcab14, Efcab7, Efemp2, Efl1, Efna1, Efna4, Efna5, Efnb1, Efnb2, Egf, Egfem1, Egfl7,
Egfr, Egr2, Ehbp1, Ehd2, Ehd3, Ehmt2, Eid1, Eid2b, Eif1, Eif1ad, Eif1b, Eif2a, Eif2ak1, Eif2ak4, Eif2b1, Eif2b3, Eif2b5, Eif2d, Eif2s2, Eif3a, Eif3d, Eif3e, Eif3f, Eif3g, Eif3i,
Eif3j1, Eif3m, Eif4a1, Eif4e2, Eif4g1, Eif4g2, Eif4g3, Eif5, Eif5a, Eif6, Elapor1, Elavl2, Elf1, Elf2, Elf4, Elfn1, Elk4, Ell, Elmo1, Elmod2, Eloa, Eloc, Elovl1, Elovl5, Elovl6,
Elovl7, Elp1, Elp2, Elp3, Elp5, Emc1, Emc3, Emc6, Emc7, Emd, Eme1, Eme2, Emg1, Eml4, Eml6, Emp1, Emx2, En1, Enah, Enc1, Endov, Engase, Enkur, Eno4, Enpp4,
Entrep3, Eny2, Eogt, Ep300, Ep400, Epb41l4a, Epb41l4b, Epc1, Epc2, Epdr1, Epg5, Epha3, Epha7, Ephb1, Ephb2, Ephb3, Ephb4, Epn1, Epo, Eprs1, Eps15, Eps15l1, Eral1, Erbb2, Erbb3,
Erbin, Ercc1, Ercc2, Ercc5, Ercc6l, Ereg, Ergic1, Ergic2, Ergic3, Eri2, Erich1, Erich2, Erlec1, Erlin2, Ermp1, Erp44, Errfi1, Esd, Esr2, Ess2, Esyt1, Esyt2, Etaa1, Etfa, Etfb,
Etfbkmt, Etfdh, Etfrf1, Ets1, Ets2, Etv1, Etv3, Etv4, Etv6, Evc2, Evi5, Evi5l, Ewsr1, Exd1, Exd2, Exo5, Exoc1l, Exoc2, Exoc3, Exoc4, Exoc5, Exosc2, Exosc3, Exosc4, Exosc8,
Ext1, Ext2, Extl2, Extl3, Eya3, F2r, F3, Faah, Fabp3, Fabp5, Fadd, Faf1, Faf2, Fahd1, Faim, Fam107b, Fam120a, Fam120b, Fam124a, Fam133b, Fam149b, Fam151b, Fam162a, Fam167a, Fam168a,
Fam174c, Fam178b, Fam180a, Fam184a, Fam185a, Fam219a, Fam220a, Fam221b, Fam227a, Fam227b, Fam229b, Fam234a, Fam3c, Fam53a, Fam53b, Fam76a, Fam76b, Fam78a, Fam8a1, Fam91a1, Fam98b, Fam98c, Fan1, Fancd2, Fanci,
Far1, Farp2, Farsa, Farsb, Fas, Fastk, Fastkd1, Fastkd2, Fastkd5, Fat1, Fat4, Fau, Fbf1, Fbl, Fbll1, Fbn2, Fbxl12, Fbxl14, Fbxl18, Fbxl19, Fbxl3, Fbxl4, Fbxl7, Fbxl8, Fbxl9,
Fbxo11, Fbxo2, Fbxo21, Fbxo22, Fbxo24, Fbxo32, Fbxo34, Fbxo36, Fbxo38, Fbxo44, Fbxo45, Fbxo46, Fbxo48, Fbxo5, Fbxo6, Fbxo8, Fbxw10, Fbxw11, Fbxw2, Fbxw7, Fbxw8, Fbxw9, Fcf1, Fcho2, Fchsd1,
Fchsd2, Fcor, Fcsk, Fdft1, Fdps, Fdx2, Fdxacb1, Fdxr, Fem1a, Fem1b, Fer1l4, Fer1l5, Fermt2, Ferry3, Fgd4, Fgd5, Fgf10, Fgf13, Fgf9, Fgfr1, Fgfrl1, Fggy, Fhdc1, Fhip1b, Fhod3,
Fibp, Fig4, Fign, Filip1, Fis1, Fitm2, Fiz1, Fkbp10, Fkbp1a, Fkbp2, Fkbp3, Fktn, Flad1, Flcn, Fli1, Flnb, Flot1, Flrt3, Flt3l, Flvcr1, Flvcr2, Flywch1, Fmc1, Fmn1, Fmnl3,
Fmo1, Fn3krp, Fnbp1l, Fnbp4, Fndc3a, Fndc3b, Fndc7, Fnip2, Focad, Fos, Fosl2, Foxc1, Foxc2, Foxd2, Foxf1, Foxj1, Foxj3, Foxo3, Foxo6, Foxp1, Foxp2, Foxp4, Foxs1, Fpgt, Fra10ac1,
Fras1, Frat1, Frat2, Frg1, Frg2f1, Frmd4a, Frmd6, Frs3, Fryl, Fscn1, Fst, Fstl3, Fstl5, Fto, Ftsj3, Fubp1, Fubp3, Fuca1, Fuom, Fus, Fut10, Fut9, Fuz, Fxr1, Fxr2,
Fxyd5, Fyco1, Fyttd1, Fzd1, Fzd3, Fzd7, Fzr1, G2e3, G3bp2, G430095P16Rik, G6pc3, Gaa, Gab1, Gabarap, Gabarapl1, Gabbr1, Gabpa, Gabpb2, Gabrg1, Gadd45b, Gadd45g, Gadd45gip1, Gak, Galk1, Galk2,
Galns, Galnt10, Galnt15, Galnt17, Galnt3, Galnt4, Galr3, Gamt, Ganc, Gap43, Gapdh, Gapvd1, Gar1, Garem1, Gas1, Gas2, Gas2l1, Gask1b, Gata3, Gata4, Gata6, Gatad2a, Gatad2b, Gatb, Gatc,
Gbp2, Gbp4, Gbp5, Gbp7, Gcat, Gcc1, Gcc2, Gchfr, Gck, Gclm, Gcnt4, Gcsh, Gda, Gdap1, Gde1, Gdi1, Gdi2, Gdpd1, Gdpd5, Gem, Gemin2, Gemin4, Gemin7, Gen1, Get1,
Get3, Gfi1b, Gfm1, Gfm2, Gfpt1, Gfra1, Gfus, Gga1, Gga2, Gga3, Ggct, Ggcx, Ggnbp2, Ggt1, Ggt7, Ghr, Gid4, Gin1, Gins2, Gins3, Gins4, Gipc1, Gipc2, Git1, Gja1,
Gjb4, Gk5, Gkap1, Glb1l2, Glcci1, Gldc, Gle1, Glg1, Gli1, Gli2, Gli3, Glipr2, Glis1, Glmn, Glo1, Glod4, Glra1, Glrx5, Gls, Glt28d2, Glud1, Glul, Glyr1, Gm10549, Gm10645,
Gm10699, Gm10717, Gm10719, Gm10720, Gm10722, Gm10801, Gm10941, Gm11042, Gm14137, Gm16253, Gm17349, Gm17472, Gm20390, Gm20441, Gm20449, Gm20517, Gm20695, Gm20715, Gm21738, Gm21974, Gm21992, Gm26920, Gm26938, Gm26965, Gm28036,
Gm28042, Gm28043, Gm28044, Gm28308, Gm28557, Gm28778, Gm29394, Gm2a, Gm3468, Gm3625, Gm37240, Gm42791, Gm42878, Gm43552, Gm43738, Gm49342, Gm5113, Gm5444, Gm5447, Gm5475, Gm5617, Gm6034, Gm6658, Gm6899, Gm7008,
Gm7276, Gm8206, Gm973, Gm9776, Gm9903, Gm9922, Gm9949, Gm9955, Gm9958, Gm9978, Gmds, Gmeb2, Gmfb, Gmfg, Gmip, Gmppa, Gmpr2, Gna14, Gnai2, Gnai3, Gnal, Gnao1, Gnas, Gnb1, Gnb2,
Gne, Gng10, Gng11, Gng8, Gnl1, Gnl3, Golga3, Golga7, Golgb1, Gorab, Gorasp2, Gosr1, Gosr2, Got1, Got2, Gpaa1, Gpalpp1, Gpank1, Gpatch1, Gpatch2, Gpatch3, Gpatch4, Gpatch8, Gpbp1l1, Gpc4,
Gpc6, Gpd1l, Gphn, Gphr, Gpi1, Gpn1, Gpn2, Gpr108, Gpr158, Gpr19, Gpr35, Gpr61, Gpr85, Gpr88, Gprasp1, Gprc5c, Gprin1, Gprin3, Gps2, Gpsm1, Gpx1, Gpx4, Gpx8, Gramd1b, Gramd4,
Grb14, Grb2, Grcc10, Grem2, Gria2, Grin1, Grin3a, Grk4, Grk5, Grm2, Grm8, Grn, Grpel2, Gse1, Gspt1, Gss, Gstcd, Gstm1, Gstm5, Gstm6, Gstt3, Gtf2a1, Gtf2b, Gtf2e1, Gtf2e2,
Gtf2f1, Gtf2f2, Gtf2h2, Gtf2h3, Gtf2h4, Gtf2h5, Gtf2i, Gtf3c3, Gtf3c5, Gtf3c6, Gtpbp10, Gtpbp3, Gtpbp4, Gtpbp6, Gtse1, Gucd1, Gucy1a2, Guf1, Gulp1, Gusb, Gypa, Gypc, Gys1, Gzf1, H13,
H1f2, H1f3, H1f4, H2-T22, H2-T24, H2ac11, H2ac13, H2ac15, H2ac22, H2ac23, H2ac4, H2ac6, H2ac7, H2ac8, H2aj, H2ax, H2bc18, H2bc22, H2bc4, H2bc7, H3-3a, H3c1, H3c2, H4c1, H6pd,
Hacd4, Hacl1, Hadh, Hagh, Hand2, Hap1, Hapln1, Hars2, Haspin, Hat1, Haus2, Haus3, Haus5, Haus6, Haus8, Hax1, Hbp1, Hbs1l, Hdac1, Hdac10, Hdac8, Hddc3, Hdgf, Hdgfl2, Hdhd2,
Hdlbp, Heatr1, Heatr5b, Heatr6, Hectd1, Helb, Helq, Helt, Helz2, Hemk1, Herc2, Herc6, Herpud1, Herpud2, Hes1, Hexa, Hexim2, Hgh1, Hgsnat, Hhatl, Hibch, Hic1, Hif1a, Hif1an, Hilpda,
Hinfp, Hint3, Hip1, Hipk1, Hipk3, Hira, Hist1h2ap, Hivep1, Hivep2, Hjurp, Hk2, Hlf, Hmbs, Hmg20a, Hmg20b, Hmga2, Hmgb1, Hmgn2, Hmgn3, Hmgxb3, Hmgxb4, Hmox1, Hnrnpa0, Hnrnpa2b1, Hnrnpab,
Hnrnpf, Hnrnph3, Hnrnpk, Hnrnpll, Hnrnpu, Hnrnpul2, Hoga1, Homer3, Hook2, Hoxa1, Hoxa10, Hoxa3, Hoxa7, Hoxa9, Hoxd10, Hoxd12, Hoxd13, Hp1bp3, Hpca, Hras, Hrob, Hs2st1, Hs3st1, Hs3st5, Hsd17b13,
Hsd17b14, Hsd17b4, Hsd17b7, Hsd17b8, Hsd3b7, Hsdl1, Hsdl2, Hsf2bp, Hsp90aa1, Hsp90ab1, Hspa13, Hspa14, Hspa1b, Hspa5, Hspb1, Hspb8, Hspbap1, Hspd1, Hspe1, Hsph1, Htr1a, Htra1, Htra2, Hus1, Hvcn1,
Hyal3, Hycc1, Hydin, Hyou1, Hypk, Iars1, Ibtk, Ice1, Icmt, Id1, Id2, Id3, Idh1, Idua, Ier2, Ier3, Ier3ip1, Ier5, Iffo2, Ifi44, Ifitm2, Ifitm3, Ifnb1, Ifngr1, Ifnlr1,
Ifrd2, Ift140, Ift172, Ift20, Ift22, Ift25, Ift27, Ift38, Ift46, Ift56, Ift70a1, Ift74, Ift88, Iftap, Igf1, Igf2bp2, Igf2bp3, Igfbp4, Ighmbp2, Ighv3-8, Igsf9, Igsf9b, Igtp, Ikbip, Ikbkb,
Ikzf5, Il15ra, Il1rap, Il1rn, Il20ra, Il33, Il3ra, Il4i1, Il6, Il6ra, Il7, Ilf2, Ilk, Immt, Impa1, Impact, Ing2, Ing4, Ing5, Inha, Inhba, Inhbc, Inhca, Inka1, Ino80,
Ino80b, Ino80c, Ino80d, Inpp5f, Insig1, Insl6, Insr, Insyn2a, Ints1, Ints10, Ints12, Ints14, Ints4, Ints5, Ints6, Ints6l, Ints7, Invs, Ipmk, Ipo4, Ipo7, Ipo8, Ipo9, Iqcb1, Iqce,
Iqcg, Iqck, Iqgap3, Iqsec1, Irak1bp1, Irak2, Irak3, Ireb2, Irf2, Irf2bp1, Irf2bp2, Irf2bpl, Irf3, Irf9, Irgm2, Irs2, Irx2, Irx3, Irx5, Irx6, Isca2, Iscu, Isg20l2, Isl1, Isl2,
Islr, Islr2, Ism1, Ist1, Isy1, Isyna1, Itfg1, Itga2, Itga4, Itga8, Itgav, Itgb1, Itgb1bp1, Itgb3bp, Itgb8, Itgbl1, Itpkc, Itpr1, Itpr3, Ivd, Iws1, Izumo4, Jade2, Jag1, Jagn1,
Jak1, Jak2, Jam2, Jarid2, Jmjd1c, Jmjd6, Jmjd7, Jmjd8, Josd1, Jpt1, Jtb, Jun, Junb, Jup, Kank1, Kansl1, Kansl2, Kansl3, Kars1, Kat14, Kat2b, Kat6a, Kat6b, Kat8, Katna1,
Katnal1, Katnbl1, Katnip, Kazald1, Kazn, Kbtbd3, Kbtbd4, Kbtbd6, Kbtbd7, Kcmf1, Kcnab1, Kcnb1, Kcne4, Kcnh1, Kcnh2, Kcnh6, Kcnip3, Kcnj4, Kcnk10, Kcnn2, Kcns2, Kcnt1, Kctd1, Kctd10, Kctd12,
Kctd15, Kctd16, Kctd17, Kctd18, Kctd2, Kctd5, Kctd6, Kctd8, Kctd9, Kdelr1, Kdg4, Kdm1a, Kdm2b, Kdm3a, Kdm3b, Kdm4d, Kdm5a, Kdm5b, Kdm5c, Kdm6a, Kdm8, Khdc4, Khdrbs1, Khk, Khsrp,
Kiaa0895, Kif11, Kif13a, Kif13b, Kif16b, Kif18a, Kif18b, Kif20a, Kif3c, Kif5c, Kif9, Kifbp, Kifc1, Kifc5b, Kirrel1, Kitl, Klf2, Klf3, Klf5, Klf7, Klf9, Klhdc10, Klhdc2, Klhdc4, Klhdc8b,
Klhl11, Klhl12, Klhl17, Klhl18, Klhl20, Klhl21, Klhl22, Klhl24, Klhl28, Klhl42, Klhl9, Kmt2a, Kmt2b, Kmt2d, Kmt2e, Kmt5b, Knl1, Knop1, Knstrn, Kntc1, Kpna3, Kpna4, Kpnb1, Krit1, Krr1,
Krt86, Krt9, Krtap28-13, Krtcap3, Kti12, Ktn1, Kxd1, L3mbtl3, Lactb2, Lad1, Lama1, Lamb1, Lamb2, Lamc3, Lamp1, Lamtor2, Lancl2, Laptm4a, Laptm4b, Large1, Large2, Larp1, Larp6, Larp7, Lars1,
Lars2, Lasp1, Lats1, Lats2, Layn, Lbh, Lbr, Lbx2, Lca5, Lcorl, Lcp1, Ldaf1, Ldah, Ldb1, Ldb2, Ldha, Ldhb, Ldlrad4, Leng8, Leo1, Leprot, Letm1, Lfng, Lgals1, Lgals3,
Lgals7, Lgals8, Lgi4, Lgr4, Lgr5, Lhfpl6, Lhfpl7, Lhpp, Lhx3, Lhx9, Lias, Lig1, Lig3, Lig4, Lima1, Limch1, Limk1, Limk2, Lin54, Lin7c, Lingo1, Lins1, Lipa, Lipe, Lipg,
Lix1l, Llph, Lman1, Lmbrd2, Lmna, Lmo1, Lmo3, Lmo4, Lmo7, Lmtk2, Lnx2, Lonp2, Lonrf1, Lox, Loxl3, Lpar1, Lpcat4, Lpl, Lpp, Lratd1, Lrba, Lrch4, Lrfn2, Lrguk, Lrif1,
Lrig1, Lrig2, Lrig3, Lrp1, Lrp11, Lrp12, Lrp2, Lrp2bp, Lrr1, Lrrc1, Lrrc14, Lrrc17, Lrrc20, Lrrc24, Lrrc28, Lrrc38, Lrrc3c, Lrrc40, Lrrc41, Lrrc42, Lrrc46, Lrrc4c, Lrrc51, Lrrc56, Lrrc57,
Lrrc59, Lrrc61, Lrrc63, Lrrc7, Lrrc73, Lrrc74b, Lrrc75a, Lrrc8a, Lrrcc1, Lrrfip1, Lrriq3, Lrrk1, Lrrtm1, Lrrtm3, Lsamp, Lsg1, Lsm14a, Lsm14b, Lsm3, Lsm5, Lsm6, Lsm8, Lsmem1, Lsp1, Lsr,
Ltbp1, Ltbp2, Ltbp4, LTO1, Luc7l, Luc7l2, Luc7l3, Lurap1l, Lyar, Lypd1, Lypla2, Lyrm1, Lyrm2, Lyrm9, Lyset, Lysmd1, Lysmd3, Lysmd4, Lyst, Lyzl4, Lyzl6, Lzic, Lztfl1, Lztr1, Lzts2,
M6pr, Mab21l3, Macf1, Maco1, Mad1l1, Mad2l1, Mad2l1bp, Madcam1, Madd, Maf, Maf1, Mafa, Mafb, Mafk, Mageb3, Mageh1, Magi1, Magi2, Magi3, Magoh, Magt1, Maip1, Mak16, Malsu1, Mamdc4,
Maml3, Man1a, Man1b1, Man2c1, Manea, Mansc1, Mansc4, Map2k1, Map2k3, Map2k5, Map2k7, Map3k1, Map3k20, Map3k6, Map3k8, Map4k3, Map4k4, Mapk1, Mapk1ip1, Mapk1ip1l, Mapk6, Mapk7, Mapk8ip2, Mapk9, Mapkapk3,
Mapkapk5, Mapkbp1, Mapre2, Marchf3, Marchf4, Marchf8, Marcks, Marf1, Mars1, Maskbp3, Mastl, Mat2a, Mat2b, Matcap1, Matk, Matr3, Mavs, Mbd3, Mbd5, Mblac2, Mbnl1, Mbnl2, Mboat7, Mbtd1, Mbtps2,
Mc4r, Mc5r, Mcc, Mcee, Mcf2l, Mcfd2, Mcl1, Mcm3, Mcm3ap, Mcm4, Mcm7, Mcm8, Mcph1, Mcrs1, Mctp1, Mcub, Mcur1, Mdc1, Mdga1, Mdh1, Mdh1b, Mdh2, Mdm2, Mdn1, Mdp1,
Me2, Meak7, Mecom, Med1, Med12l, Med13, Med13l, Med17, Med18, Med20, Med21, Med22, Med25, Med26, Med27, Med28, Med4, Med6, Mef2a, Mef2c, Megf10, Meis1, Meis2, Meltf, Memo1,
Men1, Meox1, Mepce, Mertk, Mesd, Met, Metap1d, Metap2, Metrnl, Mettl13, Mettl14, Mettl15, Mettl17, Mettl18, Mettl21a, Mettl22, Mettl23, Mettl25, Mettl25b, Mettl26, Mettl27, Mettl28, Mettl3, Mettl4, Mettl5,
Mettl6, Mettl8, Mettl9, Mex3a, Mex3c, Mfap1a, Mfap1b, Mfap3l, Mfap5, Mff, Mfge8, Mfsd11, Mfsd8, Mga, Mgat1, Mgat3, Mgat4b, Mgat5b, Mgme1, Mia2, Mib2, Mical1, Micos10, Micos13, Micu2,
Micu3, Mid1, Mideas, Midn, Mief1, Mien1, Mier1, Mif4gd, Miga2, Mims1, Mims2, Mindy2, Mindy3, Mink1, Mipep, Mipol1, Mis12, Misfa, Mitd1, Mitf, Mix23, Mkks, Mknk1, Mknk2, Mkrn2,
Mkrn3, Mkx, Mlec, Mlf2, Mllt10, Mllt3, Mllt6, Mlst8, Mlxip, Mmaa, Mmadhc, Mme, Mmgt2, Mmp14, Mmp16, Mmp17, Mmp7, Mms19, Mms22l, Mnat1, Mnd1, Mnmip1, Mnt, Moap1, Mob1b,
Mob3a, Mob3b, Mob4, Mocos, Mocs1, Mocs2, Mocs3, Mon1a, Mon1b, Mon2, Morc2a, Morc3, Morf4l1, Morf4l2, Morn1, Morn2, Morn4, Mospd3, Mov10, Mpc2, Mpdz, Mpg, Mphosph10, Mplkip, Mpp7

Transcription factor: Myt1l (myelin transcription factor 1-like)
